Gene set: NADH dehydrogenase activity (GO:0003954)
Species: Caenorhabditis elegans
Database: WormEnrichr library GO Molecular Function AutoRIF Predicted zscore
Set type: genes predicted for the term from their co-expression with genes already linked to it

Genes (200):
aagr-1, abcf-3, abhd-3.1, AC3.5, ace-2, acer-1, acl-7, aco-2, acs-11, acs-14, adah-1, ads-1, adt-2, alh-1, alh-11, alh-3, alh-4, alh-5, alh-6, ampd-1, atn-1, atp-1, azin-1, B0303.11, B0546.3,
bcat-1, bckd-1B, best-14, C04E12.4, C05C10.3, C32F10.8, C44H9.5, catp-7, cct-7, clp-1, col-42, col-98, copb-1, cox-15, cpna-1, cpt-2, csq-1, cts-1, D2030.2, del-6, dhcr-24, dhs-24, dlat-1, dlst-1, dpf-5,
eat-6, ech-5, eef-2, eelo-2, eif-3.I, enol-1, erm-1, exc-15, F25E5.8, F32B5.6, F42G2.2, F46H5.3, F46H5.7, F54D5.7, F59E12.16, far-8, fard-1, fat-4, fce-1, fshr-1, gas-1, gba-1, gcst-1, gdh-1, ges-1,
gldc-1, glt-1, got-1.2, gpd-2, gpd-3, gpdh-3, gpi-1, gpx-2, gsy-1, gta-1, haf-9, hir-1, hmit-1.3, hpd-1, hpo-34, hsp-6, hxk-2, idhg-2, ifb-2, inx-16, ipgm-1, itx-1, ivd-1, K02D10.1, K02F3.2,
K07E3.4, K11D9.3, kat-1, kcc-1, kcc-2, kdin-1, klf-1, lbp-6, lec-1, let-630, lev-11, lhgd-1, M01F1.4, mars-1, mccc-1, men-1, mlc-1, mlc-2, mma-1, mop-25.1, ncr-1, ncx-1, nduf-9, nep-17, nhr-5,
nuo-5, oatr-1, ogdh-1, ola-1, pck-2, pdhb-1, pes-9, pfk-1.1, pgm-1, pgm-2, pho-4, pitr-1, pld-1, pmt-1, pod-2, pph-5, ppm-2, prk-1, ptr-13, ptr-21, ptr-24, ptr-8, pyc-1, R07E3.1, R31.2,
rack-1, rhr-1, rpl-4, rps-11, rps-3, rskn-2, scav-1, sma-10, smp-2, snf-3, spig-11, spl-1, spl-3, sptl-1, srlf-32, str-176, T04A8.7, T19D12.2, T21C9.6, tald-1, tbc-14, timm-23, tkt-1, tnt-2, tpi-1,
tps-2, tre-3, tric-1B.1, tyr-1, tyr-4, unc-27, unk-1, vha-6, W10C8.5, wars-1, Y32F6A.4, Y37D8A.2, Y37E3.17, Y41D4A.4, Y47G6A.5, Y54F10AM.8, Y69A2AR.18, Y70G10A.3, Y71G10AR.4, ZK121.2, ZK1320.9, ZK1321.4, zmp-3, zmp-4, ztf-17
